Ascl1 (achaete-scute family bHLH transcription factor 1)
Mus musculus, ChIP-Atlas target genes

Method: ChIP-seq peaks within 1 kb of the transcription start site, averaged over public experiments; at most 1,000 genes are listed

Genes ranked by mean peak score (1000):
Exosc9, Rimbp3, Dll3, Hes6, Lrba, Fam110a, Stk33, Btbd17, Cbx5, Pnma8b, Arhgap24, Spg11, Ascl1, Tmem191, Deaf1, Dmpk, Smim13, Plpp7, Krtap10-33, Ttll7, Poll, Dpcd, Neil1, Krtap9-22, Dll1,
Mfng, Zc3h12c, Obsl1, Inha, Camk2a, Slc9a9, Tas1r1, Nol9, Ddr1, Gm973, Ccdc9b, Nsg2, Tbc1d8, Adamtsl2, Krtap9-21, Pigz, Adam19, Tef, Arhgap39, Dleu7, Pakap, Tmem80, Slf2, Krtap9-1, Frmpd1,
Rtkn, Gdpd1, Rpe, Tmem119, Prkn, Pacrg, Zscan25, Gigyf2, Asah1, Cd2ap, Fmn2, Eps8l2, Krtap9-20, Zmym2, Krtap1-3, Mrgpre, Zbtb47, Zbtb18, Eya2, Trim80, Ttc7, Rbm24, Krtap4-25, Naca, Chrdl2,
Nbl1, Itgbl1, Patl1, Jakmip2, Chd7, Cpsf6, Fam98a, Fem1c, Kcnh2, Tmem219, Cdk20, Crip2, Pvalb, Rora, Syne1, Tango2, Ctnna2, Krtap5-4, Agtrap, Pld1, Pkia, Homer2, Zmym4, Srsf2, Mfsd11,
Arsb, Rab6a, C1galt1, Fbn1, Azin1, Ost4, Shisa2, Med9, G0s2, Osbpl8, Tmem87b, Idh3a, Ccno, Ypel5, Mon2, Krtap10-22, Psmd3, Ampd3, Rhoj, Sh3glb1, Exoc4, Poli, Ccdc126, Kirrel2, Kiz,
Yrdc, 1110065P20Rik, Ssx2ip, Osbpl9, Hdac11, Ppp1r14b, Pld2, Ubqln4, Lamtor2, Vgll3, Zfp740, Klhdc7a, Krtap5-1, Cd63, Tpcn1, Drc10, Rsf1, Aamdc, Krtap10-23, Krtap10-21, Anxa5, 1810062G17Rik, Esyt1, Krtap4-2, Angptl2,
Glipr2, Xkr4, Rnf11, Got2, Bnip3l, Arhgef37, Nme1, Celf2, Tnip2, Lrrc8b, Foxn2, Tsc2, Nthl1, Large1, Etf1, Chgb, Rnf187, Eef1ece2, Eef1akmt4, Alg3, Fundc2, Efhc1, Caap1, Cacng7, Ywhaz,
Cdc42se2, Zfp622, Paxx, Tbl2, Nob1, Ier5l, Rorc, Vcpkmt, Zbtb12, Disp2, Stxbp5, Krtap4-6, Pcmtd1, Tmem181a, Castor2, Dclre1c, Pla2r1, Dmxl1, Slc38a12, Nat9, Plekhb1, Tph2, Acsl1, Gga2, Thap11,
Krtap5-20, Clptm1l, Tsku, Tacc2, Birc5, Ptpn23, Nceh1, H3c15, H3c14, Krtap4-7, Slc25a32, Dcaf13, Hlcs, Trim27, Ank2, Nfkbil1, Atp6v1g2, Ythdf3, Hmox1, Gss, Rundc1, Ptges3l, Wrnip1, Def6, Pdia5,
Ppp3ca, Zfp367, Orai1, Krtap10-10, E2f1, Krtap4-20, Nup85, Krtap4-16, 1700113H08Rik, Eif4g2, Ppm1a, Arvcf, Myl12b, Dpp3, Ndufaf3, Limk1, H2ac19, H2ac18, Pde8a, Dnajc1, Dennd2a, Repin1, Ypel3, Rmc1, Cmpk2,
Dact3, Pgs1, Krtap1-4, Eipr1, Ppp2r2b, Uggt1, Aco1, Rab18, Rtkn2, Picalm, Orc4, Mbd5, Zfp398, Tmem120b, Tbc1d14, Actrt3, Abhd8, Krtap4-21, Ipo4, Tulp4, Herpud2, Psat1, Ccdc134, Ube2d3, Herc3,
Mrpl34, Krtap4-13, Cops6, Ccdc149, Apbb2, Tmem175, Gak, Rxrg, Osbpl5, Pld6, Gusb, Zfp607b, Ppp1r12b, Krtap4-1, Hsph1, Tpm2, Rapgef3, Pnrc2, Nexn, Zbed4, Synrg, Tet3, Zfp959, Cmpk1, Krtap10-28,
Txn1, Yme1l1, Mastl, Egln3, Pcif1, Krtap4-26, Ppp1r18, Zfp51, Hyou1, Clic4, Zfp568, Bche, Calml4, Tnnt2, Usp20, Zfp119a, Zmynd10, Samtor, Tmcc3, Tmem126b, Mapk8ip1, Puf60, Wtap, Nalcn, Zfp605,
Pkib, Zfp882, Fam13a, Mafa, Smim11, Antxr2, Xndc1, Rnf121, Hmgcr, Sult2b1, Ift22, Krtap10-24, Vps13d, Pgp, Wwtr1, Atosb, Gpbp1, Nckap5, Krtap5-5, Slc25a15, Capn1, Scgb1c1, Nhlrc2, Dclre1a, Zfhx2,
Tmem131l, Dusp3, Prdx3, Lsm2, Wdr95, Slc2a10, Trim36, Miga2, Adamts7, P2rx4, Tubb6, Hspa8, Ado, Zbtb2, Copz1, Cbfa2t3, Lyrm4, Fars2, Brsk2, Epb41l4a, Apmap, AW549877, Lrrc17, Nop14, Grk4,
Mrps9, Trim39, Slc5a6, Atraid, Krtap2-22, Pierce2, Ccpg1, Dennd1a, Alox12b, Gpr135, Cdc34, Krtap10-31, Pink1, Dpp6, Cenpm, Snx8, Ncoa1, Pet117, Kat14, Galk1, Gadd45g, Tmed4, Desi2, Golga7, Col8a1,
Magi1, Slc5a11, Ecscr, Med27, Lrrc10b, Snca, Kcnab2, Pdia3, Catsper2, Myo10, Krtap5-25, Naa60, Pcbp4, Zfp869, Rp9, Pcolce, Ttc13, Arv1, H3c6, Krtap10-20, Mtmr6, Triap1, Gatc, Shprh, Kcnn2,
Atg16l2, Sorbs2, Tfdp2, H6pd, Mtmr10, Trub1, Lig4, Frmd6, Dnajc14, Pcx, Smim5, Atad1, Gstp1, Smoc1, Tmppe, Uchl5, Ro60, Reep2, Cwc25, Sfr1, Tiam1, Ssh2, Mlycd, Prag1, Trim2,
P2rx5, Fbxl16, Hsd11b2, Bicd1, Wapl, Akap10, Rsad2, Ttk, Lrrc4c, Mctp1, Cd276, Atf7ip, Sec61a1, Hsf2, Tfap4, Ppard, Slc12a6, Ehf, Zkscan16, Laptm4b, Pip4k2a, Akap13, Rsph3a, Kdm2a, Lnpep,
Disp1, Gpc1, Arhgef2, Ddhd1, Socs6, Med13, Srsf4, Kif16b, Gpam, Borcs6, Rasgrp3, Dnlz, Skil, Tmtc4, Ppp4r2, Calm2, Adi1, Hmgn2, Phaf1, Scand1, Cnbd2, Gar1, Gck, Eif4e, Pradc1,
Pnpla8, Cct7, Adgrl3, Hspb2, Cryab, Filip1, Thsd7a, Med17, Stat3, Cdk9, Mcm2, Slc4a2, Tomm40, Fkbp3, Mccc2, A930018P22Rik, Supt5, Gpr107, Tcn2, Ubap2, Sgsm3, Slc44a1, Gm2a, Phf14, Coxfa4,
Surf6, Zfp3, Islr, Tacr1, Dstyk, Myh10, Gpr88, Krtap9-5, Mrfap1, Pgm2l1, Edf1, Tspan18, Map1a, Limk2, Trerf1, Asb8, Dzip1, Mob4, Insig1, H2bc12, H2ac12, Stxbp6, Rap1gap, Prmt6, Pgpep1l,
Zfp354b, Tbc1d13, Slc35g1, Cdk2, Hps1, Tirap, Bco1, Ak3, Kdm5a, Bcl7a, Smg9, Cnih3, Zc3h3, Inka2, Krtap4-9, Sdf2l1, Tonsl, Mapre2, Qtman, Stard13, LTO1, Vezf1, Tspyl4, Fer, Dgat2,
Parm1, Snai3, Smarca5, Arrb2, Ssc5d, Abcg2, Bet1, Hnrnpdl, Cep70, Sytl2, Mri1, Carhsp1, Kpnb1, Cacna1s, Tmem229b, Gng4, Ap3s2, Ccdc181, Ppp1r10, Zfp667, Rragd, Hes1, Lrrfip2, Dusp28, Minpp1,
Odc1, Mbd3, Dcp1b, Id1, Hmga1b, Hmga1, Snai1, Mterf4, Krtap4-22, Sema3g, Pomgnt2, Snrpa, Mtmr4, BC024978, 5031439G07Rik, Steap3, Apc, Ncbp2, Ncbp2as2, Mapk7, Sulf1, Ptpn21, Chchd1, Usp6nl, Nub1,
Flrt3, Ddit4, Macrod1, Pim3, Stk36, Rnf25, Klhl40, Zfp945, Thop1, Cblb, Tpmt, Kdm1b, Mapk4, Usp9x, Vps37a, Cnot7, Ripor1, Zfp948, Snai2, Tfg, Isca1, Clasp2, Xtbd1, Pik3r1, Mfsd8,
Scrn1, Vamp1, Fign, Ube2g2, Optn, Tnfrsf11b, Ephx1, Clcn4, Tgif1, Nacc2, Prkcb, Pacsin2, Zfp457, Ascl5, Tspan3, Acsl4, Nsun4, Rpusd4, Sir2l1, Ndrg1, Map3k1, Pmel, Wdr62, Sf3a3, F8a,
Abr, Trhr2, Slc35b4, Ctcfl, Slc39a3, Stx8, Prpf40b, Cfap52, Ankrd10, Mpc2, Dcaf6, Epor, Glul, Nudcd1, Eny2, Dcaf5, Nudt16, Zfp119b, Atg7, Ap3m1, Adk, Bpifa3, Creld2, Alg12, Susd6,
Krtap10-29, Grip1, H3c3, Tpm1, Grin1, Chn2, Snap47, Jmjd4, Trim16, Fahd2a, Etfrf1, Dnai7, Dnajb3, Mks1, Kdm4c, Prpf19, Ovol3, Hsp90ab1, Prkdc, Mcm4, Homer1, Cgrrf1, Rubcn, Siah2, Ddah1,
Rap2b, Kazald1, Zfp553, Arrdc2, Abhd18, Ugp2, Setd1a, Bmf, Cpox, Akr1b1, Esco1, Atp8a1, Stx4a, Ccdc166, Tmem109, Nol4, Hid1, Akt2, Ints9, Hmbox1, Ppp2r5b, H2bc4, H2ac6, Naa50, Atp6v1a,
Sspn, Mef2a, Zfat, Zfp433, Gm32687, Slc35h1, Wdr47, Ube2g1, Ei24, Alcam, Man1c1, Itprid2, Myadm, Dst, Slain1, Coq9, Ciapin1, Pias1, Pnkd, Nrg1, Emid1, Add3, Tuba1b, Rcan1, Boll,
Dgat1, Ccdc88a, Tnnt3, Bmpr1b, H2bc24, H2bc23, H2ac24, H2ac23, Arid3b, Mtfr1l, Trappc10, Gm4553, Jam2, Gramd1b, Dnaaf11, Pmm1, Agbl3, Pkd1, Arhgap29, Rgs2, Triqk, Lmo2, Kmt2b, Pias3, Tsc22d4,
Nefh, Ap1b1, Krtap3-3, Rab5b, Dbi, 3110009E18Rik, Utp14b, Acsl3, Miga1, Nxn, Marchf2, Slc37a2, Scg5, Gnb5, Map3k10, Dop1b, Tubb2b, Rbm45, Gatm, Coq10b, Cdpf1, Bltp1, Klhl21, Syt17, Nrbp1,
Gas2, Rpusd2, Atp10d, Mpped2, Elavl2, Tmem25, Cep85l, Whrn, Robo2, Chkb, Nol3, Mtfr1, Ubtf, H4c14, 2310022A10Rik, Morc4, G3bp2, Adnp, Zfp41, Zmynd8, H3c2, Fbxl15, Ptp4a3, Serinc2, Shisal1,
Fgd4, Paxip1, Adgb, Syvn1, Mtnr1a, Sertad4, Ankrd24, Hecw1, Trp53inp1, Napb, Plekhm3, Tamm41, Slc11a2, Krtap4-8, Calr, Garin2, H3f3b, Zc3h7a, Bcl2l11, Cox8b, Mustn1, Krtap9-3, Fam135b, Tmod3, H4c17,
Nr4a3, Asmt, Cyren, Acot12, Rab11a, Fgf21, Usf2, Tox4, Rab2b, Urgcp, Cibar2, Kcnma1, Chd9, Thbs1, Klf4, Apol9a, Ippk, Vac14, Nupr2, Gzf1, Zfp655, Rad51ap1, Klf16, Ferry3, Krtap3-2,
Arhgef9, Thap12, Rab11fip5, Brox, Aida, Spag9, Zfp219, Ndst4, Fkbp1a, Habp4, Msmo1, Kansl1, Cr1l, Apbb1, Mafb, Hint3, Pde8b, Fam234a, Rer1, Morn1, Il17d, Hagh, Fahd1, Dcun1d4, Bmp8a,
Pip4k2b, Pde7a, Akap1, Abhd2, Them6, Sybu, Slc39a13, Rtn3, Dpp9, Zfand6, Macrod2, Faah, Dab2ip, Bcl9l, Ppp2r5c, Nckap1, Fam53c, Mast1, Diaph2, Gas1, Tektl1, Oasl1, Btbd19, Wdr26, Bcar3,
Ephb3, Fgf22, Dffb, Znhit6, Ttf1, Cdk5r2, Uros, Bccip, Slc38a9, Gm14092, Fchsd2, Magi2, Tepsin, Pick1, Ndufaf8, Tagln3, Pde1a, Mrps16, Ergic3, 6430550D23Rik, Ston2, Prkag2, Ablim1, Cast, Stk32c,
Lrrc27, Gm2237, Trim23, Trappc13, Shld3, Eri3, Lmcd1, Edem2, Wdr27, Chid1, 1600012H06Rik, Nrm, Poldip3, Abcb1b, Tmem165, Myo18a, Ccnj, Htr1b, Snx32, Wbp2, Rcn2, Kcna5, Cep104, Prrg1, Gins1
